Organism: Gallus gallus
Source: Gene Ontology annotations
Aspect: molecular function
Evidence codes: IBA biological aspect of ancestor; IEA electronic annotation

Genes annotated directly (1):
- FDXR: enables, IBA; IEA

GO term: ferredoxin-NADP+ reductase activity
Catalysis of the reaction: 2 reduced [2Fe-2S]-[ferredoxin] + NADP+ + H+ = 2 oxidized [2Fe-2S]-[ferredoxin] + NADPH.
Identifier: GO:0004324
Synonyms: ferredoxin-NADP reductase activity
Parent terms: is a ferredoxin-[NAD(P)H] reductase activity
